type B gastrin/cholecystokinin receptor binding
Mus musculus, Gene Ontology annotations

Binding to a type B gastrin/cholecystokinin receptor.

Identifier: GO:0031741
Parent terms: is a cholecystokinin receptor binding
Aspect: molecular function
Evidence codes: IEA electronic annotation; ISO sequence orthology

Genes annotated directly (1):
- Cckbr (cholecystokinin B receptor): enables, IEA; ISO
